Organism: Drosophila melanogaster
Source: FlyEnrichr library GO Biological Process GeneRIF Predicted zscore
Set type: genes predicted for the term from their co-expression with genes already linked to it

Genes (115):
- Lar (Leukocyte-antigen-related-like)
- unc-104 (uncoordinated-104)
- 2mit (2mit)
- TfAP-2 (Transcription factor AP-2)
- heph (hephaestus)
- hth (homothorax)
- Ace (Acetylcholine esterase)
- dlg1 (discs large 1)
- Nf1 (Neurofibromin 1)
- Rbfox1 (RNA-binding Fox protein 1)
- emc (extra macrochaetae)
- stan (starry night)
- 18w (18 wheeler)
- fwe (flower)
- Fas3 (Fasciclin 3)
- pan (pangolin)
- lap (like-AP180)
- TBPH (TAR DNA-binding protein-43 homolog)
- ey (eyeless)
- CaMKII (Calcium/calmodulin-dependent protein kinase II)
- mei-P26 (meiotic P26)
- ths (thisbe)
- Sema1a (Semaphorin 1a)
- Aplip1 (APPL-interacting protein 1)
- dally (division abnormally delayed)
- Shal (Shaker cognate l)
- cmpy (crimpy)
- Alk (Anaplastic lymphoma kinase)
- Cad96Ca (Cadherin 96Ca)
- pk (prickle)
- miple1 (midkine and pleiotrophin 1)
- Rab3 (Rab3)
- rg (rugose)
- hbs (hibris)
- vari (varicose)
- Nrx-IV (Neurexin IV)
- gogo (golden goal)
- wit (wishful thinking)
- ewg (erect wing)
- Toll-7 (Toll-7)
- Cirl (Calcium-independent receptor for alpha-latrotoxin)
- Inx2 (Innexin 2)
- Egfr (Epidermal growth factor receptor)
- gukh (GUK-holder)
- CadN (Cadherin-N)
- Hs3st-A (Heparan sulfate 3-O sulfotransferase-A)
- Wnt5 (Wnt oncogene analog 5)
- Lrp4 (LDL receptor related protein 4)
- rut (rutabaga)
- Syn (Synapsin)
- Syt4 (Synaptotagmin 4)
- Schip1 (Schwannomin interacting protein 1)
- Ephrin (ephrin)
- esn (espinas)
- Gfrl (Glial cell line-derived neurotrophic family receptor-like)
- tow (target of wingless)
- Plc21C (Phospholipase C at 21C)
- fz2 (frizzled 2)
- RhoGAPp190 (Rho GTPase activating protein p190)
- PlexB (Plexin B)
- wnd (wallenda)
- Zyx (Zyxin)
- Octalpha2R (alpha2-adrenergic-like octopamine receptor)
- sinu (sinuous)
- sano (serrano)
- unc-13 (unc-13)
- AGO1 (Argonaute-1)
- Rbp (RIM-binding protein)
- shi (shibire)
- Nep3 (Neprilysin 3)
- numb (numb)
- Lrrk (Leucine-rich repeat kinase)
- Lis-1 (Lissencephaly-1)
- noc (no ocelli)
- Cadps (Calcium-dependent secretion activator)
- tkv (thickveins)
- toy (twin of eyeless)
- PIP4K (Phosphatidylinositol 5-phosphate 4-kinase)
- rk (rickets)
- dac (dachshund)
- bowl (brother of odd with entrails limited)
- EcR (Ecdysone receptor)
- Pka-C1 (Protein kinase, cAMP-dependent, catalytic subunit 1)
- Appl (beta amyloid protein precursor-like)
- Dll (Distal-less)
- Gli (Gliotactin)
- B-H1 (BarH1)
- Pcf11 (Pcf11 cleavage and polyadenylation factor subunit)
- PlexA (Plexin A)
- Sema2b (Semaphorin 2b)
- Galphao (G protein alpha subunit o)
- aPKC (atypical protein kinase C)
- Eip75B (Ecdysone-induced protein 75B)
- Sxl (Sex lethal)
- ed (echinoid)
- elav (embryonic lethal abnormal vision)
- Psi (P-element somatic inhibitor)
- Actbeta (Activin-beta)
- mGluR (metabotropic Glutamate Receptor)
- Pur-alpha (Purine-rich binding protein-alpha)
- ogre (optic ganglion reduced)
- beta-Spec (beta Spectrin)
- Nlg2 (Neuroligin 2)
- Eph (Eph receptor tyrosine kinase)
- elB (elbow B)
- grh (grainy head)
- bchs (blue cheese)
- Ten-a (Tenascin accessory)
- Cow (Carrier of Wingless)
- CASK (CASK)
- Dad (Daughters against dpp)
- Nlg3 (Neuroligin 3)
- Nrg (Neuroglian)
- Snap25 (Synaptosomal-associated protein 25kDa)
- chn (charlatan)

Gene set: neurotransmitter secretion (GO:0007269)
